Organism: Danio rerio
Source: Gene Ontology annotations
Aspect: biological process
Evidence codes: IBA biological aspect of ancestor; IMP mutant phenotype

Genes annotated directly (3):
- agrp (agouti related neuropeptide): acts upstream of or within positive effect, IMP PMID:31178320
- edar (ectodysplasin A receptor): acts upstream of or within, IMP PMID:32647268
- tesmin (testis expressed metallothionein like protein): acts upstream of or within, IMP PMID:35293264

Genes annotated directly: involved in, IBA (4):
npb, npy, pyya, pyyb

Further genes annotated to more specific terms (7):
keap1a, cart1, gdf15, cart3, si:ch211-191i18.4, keap1b, apln

GO term: feeding behavior
Behavior associated with the intake of food.
Identifier: GO:0007631
Synonyms: behavioral response to food; behavioural response to food; feeding behaviour
Parent terms: is a behavior
Child terms with annotated genes: adult feeding behavior (4); larval feeding behavior (2); eating behavior (1); drinking behavior (1)
